# Slc2a3

Organism: Mus musculus
Source: miEAA, miRTarBase mature

microRNAs (3):
mmu-let-7b-5p mmu-miR-340-5p mmu-miR-15a-5p
